Organism: Dictyostelium discoideum
Source: Gene Ontology annotations
Aspect: molecular function
Evidence codes: IBA biological aspect of ancestor; IEA electronic annotation

Genes annotated directly (3):
- gatC (glutamyl-tRNA amidotransferase C subunit): enables, IEA
- gatB (glutamyl-tRNA amidotransferase B subunit): contributes to, IBA | enables, IEA
- gatA (glutamyl-tRNA amidotransferase A subunit): contributes to, IBA | enables, IEA

GO term: glutaminyl-tRNA synthase (glutamine-hydrolyzing) activity
Catalysis of the reaction: L-glutamine + glutamyl-tRNA(Gln) + ATP = L-glutamate + glutaminyl-tRNA(Gln) + phosphate + ADP.
Identifier: GO:0050567
Parent terms: is a carbon-nitrogen ligase activity, with glutamine as amido-N-donor; is a catalytic activity, acting on a tRNA
